Organism: Saccharomyces cerevisiae
Source: YeastEnrichr library GO Biological Process 2018
Set type: genes annotated to a Gene Ontology biological process

Genes (10):
PSD2, FMP30, CKI1, EPT1, EKI1, CPT1, ECT1, DDL1, UPS2, PSD1

Gene set: phosphatidylethanolamine metabolic process (GO:0046337)
